Organism: Mus musculus
Source: Gene Ontology annotations
Aspect: molecular function
Evidence codes: IBA biological aspect of ancestor; IEA electronic annotation; ISS sequence or structural similarity

Genes annotated directly (2):
- Dctd: enables, IEA; ISS; IBA
- Cdadc1: enables, IBA

GO term: dCMP deaminase activity
Catalysis of the reaction: dCMP + H2O = dUMP + NH4+.
Identifier: GO:0004132
Parent terms: is a hydrolase activity, acting on carbon-nitrogen (but not peptide) bonds, in cyclic amidines; is a deaminase activity
